Early-onset epileptic encephalopathy-cortical blindness-intellectual disability-facial dysmorphism syndrome ORPHA:411986
Homo sapiens, Enrichr library Orphanet Augmented 2021

Set type: genes associated with a disease
Resource: http://www.orphadata.org/

Genes (101):
PALS1, TEAD1, GPR161, TANC1, ZMYM4, TLN2, CAMSAP2, ZFHX4, MAP1B, PLOD2, PTPN21, TMTC3, CPLANE1, ZNF462, PYGO1, EHBP1, TTLL7, CC2D2A, RUFY2, DZIP1, LRRC49, PIK3C2A, ZBTB8A, PPFIBP1, DOCK1,
PGM3, UGGT2, PPP2R3A, FKBP14, ZC3H14, ARHGEF12, ABI2, MYO10, PTPN14, IFT81, FERMT2, FBXL2, MAP4K5, CDC42BPA, ARHGAP21, NF1, ANTXR1, CLOCK, BMPR1A, PLEKHA5, MAGI1, ARMC9, MYH10, CTTNBP2NL, ALDH7A1,
KIAA1549, SMAD5, RHOBTB3, PTPRG, RASSF8, ABL2, ROCK2, RASAL2, AFF4, NCKAP1, ROBO1, TAOK1, ENAH, TNPO1, ADGRA3, APBB2, DYNC2H1, PSD3, DDAH1, MID1, LRP6, ITSN1, RPGRIP1L, ERC1, RBFOX2,
FER, TCAF1, CHST3, DOCK7, UACA, TJP1, MPDZ, FAT1, HECTD2, KIF1B, RAI14, RDX, QSER1, FMNL2, DST, HACD3, PCNX4, STXBP4, SEPTIN11, SBF2, FARP1, TTL, LCA5, ARHGAP5, DCBLD2,
SRGAP1
